Organism: Drosophila melanogaster
Source: Alliance of Genome Resources disease annotations
Evidence codes: IEA electronic annotation

Associated genes (7):
- CG7882 (uncharacterized protein): marker via orthology, IEA based on SLC2A2 (Hsa)
- sut1 (sugar transporter 1): marker via orthology, IEA based on SLC2A2 (Hsa)
- AstC-R1 (Allatostatin C receptor 1): marker via orthology, IEA based on SSTR4 (Hsa)
- sut2 (sugar transporter 2): marker via orthology, IEA based on SLC2A2 (Hsa)
- sut3 (sugar transporter 3): marker via orthology, IEA based on SLC2A2 (Hsa)
- agt (O-6-alkylguanine-DNA alkyltransferase): implicated via orthology, IEA based on MGMT (Hsa)
- Daxx (Daxx-like protein): implicated via orthology, IEA based on DAXX (Hsa)

Further genes annotated to more specific terms (2):
InR, Mnn1

Disease: pancreatic endocrine carcinoma
An islet cell tumor that has material basis in epithelial cells.
Identifier: DOID:1798
Synonyms: carcinoma of endocrine pancreas; islet cell carcinoma; islet cell carcinomas; Islet Cell Tumor, Malignant; malignant neoplasm of islets of Langerhans; pancreatic neuroendocrine carcinoma
Parent terms: is a pancreatic cancer; is a islet cell tumor; is a adenocarcinoma
Child terms with annotated genes: gastrinoma (7)
